11597333-SuppTable7
Homo sapiens, Enrichr library GeneSigDB

Study: PMID:11597333
Set type: gene signatures transcribed from tables of published papers
Resource: https://pubmed.ncbi.nlm.nih.gov/22110038/

Genes (15):
- LIMK2 (LIM domain kinase 2)
- CXCR4 (C-X-C motif chemokine receptor 4)
- PELI1 (pellino E3 ubiquitin protein ligase 1)
- MCC (MCC regulator of Wnt signaling pathway)
- DUSP5 (dual specificity phosphatase 5)
- ZNF202 (zinc finger protein 202)
- AIM2 (absent in melanoma 2)
- BTG1 (BTG anti-proliferation factor 1)
- CD83 (CD83 molecule)
- CAMK2D (calcium/calmodulin dependent protein kinase II delta)
- NAIP (NLR family apoptosis inhibitory protein)
- BTG2 (BTG anti-proliferation factor 2)
- PPP1R15B (protein phosphatase 1 regulatory subunit 15B)
- MCL1 (MCL1 apoptosis regulator, BCL2 family member)
- EVI2B (ecotropic viral integration site 2B)
